ZNF681 (zinc finger protein 681)
Homo sapiens, ChEA3 tissue library, fibroblast

Content: genes co-expressed with the factor in samples of this tissue

Co-expressed genes (300):
SACK1F, PCDH11X, ARHGAP8, ATCAY, NANOG, ZNF850, ZNF714, CORO2A, RP11-307A17.2, ZNF121, RAB11FIP4, XRCC2, RNF125, SYNE4, ZNF813, SLCO1A2, ZNF43, ADGRG2, ANKLE1, ZNF724, PLEKHH1, ZNF519, NLRP12, GCNT2, ZNF525,
ADGRV1, GNG4, PRRG4, RP1L1, CEACAM22P, RSPH10B2, ZBTB3, LINC02210, MAST1, BICDL1, DRAXIN, IKZF3, PCDHA10, TMEM170A, LCK, CALN1, ZNF738, ZNF486, CYP2B7P, TTYH1, PDE3B, CHEK2, RSPH10B, PRR19, RBM47,
OCLN, DNAAF1, KNOP1, FAM221A, C4BPB, SLC14A2, DGKB, MYO5C, ZNF788P, RP11-515E23.1, ZNF141, C2orf81, LLGL2, ZNF431, PTCHD1, SPATA6L, RP11-255H23.2, CFAP97D1, CR1, SGSM1, FZD3, CHST6, SLFN12L, ZNF793, WNK3,
NOS1, ZNF345, EYS, ZNF675, IYD, HELB, MPV17L, PCDHA4, AGBL4, SET, GABRB3, LY9, DCDC1, CFAP107, SERPINA10, RP11-313J2.1, ZFP14, CELA2A, CLEC7A, B3GAT1, SFTPB, SIDT1, PKIB, SLC39A10, ACAP1,
PDE6A, TCF23, ZFP42, TET1, ZNF157, ZC3H12D, IL17RD, RASSF6, PIF1, MDS2, HELLS, PGBD5, ZNF620, GRM4, GNAL, CLMN, SCAI, ZNF8, TMEM105, CD84, DMC1, SH2D3A, CCDC88B, CCDC141, CFAP221,
ZNF506, UGT8, ACVR2B, AC156455.2, ITGA2B, DCP2, ATP1A4, CTB-134H23.3, OPRD1, ZNF674, PTPN7, NR1I3, TERB1, MYO1F, GGT6, STMND1, VASH2, ZNF626, TMPRSS2, HLA-DOA, AC110926.4, PLIN5, NPFFR2, TNFRSF9, RNFT2,
SPN, A2ML1, STK33, RP5-1000K24.2, RIMS2, FAM161A, ZNF677, WDR72, TRPM8, CXADR, TLCD3B, RAB3IP, ACOT11, VSIG1, FAM227A, PRSS40A, ATP6V0A2, STRC, CARD14, MYLK3, MCF2L2, LRRTM4, CYP1A2, FUT9, TSSC2,
ZNF253, WNT9B, EIF2S3, NUP155, DNAH11, ZNF708, JMJD1C, RP3-449O17.1, ZSCAN2, RP11-153M7.3, RP11-551L14.4, AGXT, CATSPERG, RP11-536C10.3, SEC14L4, TPTEP1, ATP10B, PLEKHG4B, CABP4, AC016712.1, IFNLR1, HPSE, RTBDN, ARL11, GRTP1,
CECR2, ANKRD36BP2, FAM47E, GRK3, NOS2P3, PRKX, VAV1, LRIG2, RDH13, ZNF483, MRPS17P1, AASS, SLC24A2, LDHAL6CP, ABHD1, INGX, PRR23C, TEX15, ELAVL2, PSPN, ZKSCAN3, SLC15A2, YWHAQP5, BPTF, ZNF169,
GRID2, ZNF107, JARID2, KIR3DX1, FGFR2, FHIP1A, CTD-2311M21.2, COL28A1, HYAL4, RP11-74M13.4, PREX2, L2HGDH, CTD-2542C24.2, NUP43, ZNF90, POU6F2, RPS6KL1, WDR93, CCDC88C, ORC2, FAM9C, PTPN3, MEFV, TRIM73, B3GALT1,
PHLPP1, CSNK1A1, ATP1B2, CCDC150, HTRA4, P2RY1, MZB1, RAB39A, N4BP2, ALOX12P2, PLCXD1, SLC52A3, ACSM2A, KIF21B, DMBT1L1, GOLGA2P5, INPP5B, FHDC1, RP11-339B9.1, PTPN2, ONECUT3, FCAR, ACOXL, TCAF2, ARID3B,
RP11-288E14.2, C17orf75, PYGM, LINC03042, GMFG, ZNF665, ZNF587, CTCFL, BICDL2, ZNF716, F11R, PCDHGA8, PGM5P2, DHODH, CTNNA2, MDM4, CD96, HTN1, CYP46A1, KCNB1, PPP6R3, AKR1B15, SALL4, CIROZ, ZNF732
